Organism: Homo sapiens
Source: Gene Ontology annotations
Aspect: biological process
Evidence codes: IMP mutant phenotype

Genes annotated directly (3):
- C12orf57 (chromosome 12 open reading frame 57): involved in, IMP PMID:23453665; IMP PMID:23453666; IMP PMID:23633300; IMP PMID:24798461
- PAFAH1B1 (platelet activating factor acetylhydrolase 1b regulatory subunit 1): involved in, IMP PMID:9063735
- SZT2 (SZT2 subunit of KICSTOR complex): involved in, IMP PMID:23932106

GO term: corpus callosum morphogenesis
The process in which the anatomical structures of the corpus callosum are generated and organized. The corpus callosum is a thick bundle of nerve fibers comprising a commissural plate connecting the two cerebral hemispheres. It consists of contralateral axon projections that provides communications between the right and left cerebral hemispheres.
Identifier: GO:0021540
Parent terms: is a central nervous system projection neuron axonogenesis; part of corpus callosum development
